# negative regulation of amyloid-beta clearance (GO:1900222)

Organism: Homo sapiens
Source: miEAA, GO Annotations indirect mature

microRNAs (324):
hsa-let-7i-3p hsa-miR-1-3p hsa-miR-101-3p hsa-miR-106a-5p hsa-miR-106b-5p hsa-miR-1184 hsa-miR-122-5p hsa-miR-1228-3p hsa-miR-1229-3p hsa-miR-1236-3p hsa-miR-1238-3p hsa-miR-1247-3p hsa-miR-125a-5p hsa-miR-125b-5p hsa-miR-1273h-5p hsa-miR-1283 hsa-miR-1294 hsa-miR-130a-3p hsa-miR-130b-5p hsa-miR-1321 hsa-miR-138-2-3p hsa-miR-140-3p hsa-miR-141-5p hsa-miR-142-5p hsa-miR-143-3p
hsa-miR-145-5p hsa-miR-1470 hsa-miR-149-3p hsa-miR-155-5p hsa-miR-15a-5p hsa-miR-15b-5p hsa-miR-16-5p hsa-miR-17-5p hsa-miR-181a-5p hsa-miR-181b-5p hsa-miR-1827 hsa-miR-187-3p hsa-miR-187-5p hsa-miR-18a-3p hsa-miR-1910-3p hsa-miR-193b-3p hsa-miR-196a-5p hsa-miR-197-3p hsa-miR-19a-3p hsa-miR-200a-3p hsa-miR-203a-3p hsa-miR-204-5p hsa-miR-20a-5p hsa-miR-20b-5p hsa-miR-211-5p
hsa-miR-2115-5p hsa-miR-214-5p hsa-miR-219b-3p hsa-miR-2276-5p hsa-miR-24-3p hsa-miR-2467-3p hsa-miR-2682-3p hsa-miR-26b-5p hsa-miR-27a-3p hsa-miR-28-5p hsa-miR-29a-3p hsa-miR-29b-3p hsa-miR-29c-3p hsa-miR-302f hsa-miR-3074-5p hsa-miR-30b-3p hsa-miR-30c-1-3p hsa-miR-30c-2-3p hsa-miR-3122 hsa-miR-3123 hsa-miR-3124-3p hsa-miR-3126-5p hsa-miR-3139 hsa-miR-3148 hsa-miR-3160-3p
hsa-miR-3160-5p hsa-miR-3165 hsa-miR-3174 hsa-miR-3175 hsa-miR-3179 hsa-miR-3182 hsa-miR-3183 hsa-miR-3185 hsa-miR-3187-3p hsa-miR-32-5p hsa-miR-320a-3p hsa-miR-324-3p hsa-miR-329-3p hsa-miR-331-3p hsa-miR-335-3p hsa-miR-335-5p hsa-miR-342-3p hsa-miR-34a-5p hsa-miR-3605-5p hsa-miR-3609 hsa-miR-3612 hsa-miR-3613-3p hsa-miR-3616-5p hsa-miR-362-3p hsa-miR-363-5p
hsa-miR-3646 hsa-miR-3659 hsa-miR-3662 hsa-miR-3663-5p hsa-miR-3664-3p hsa-miR-3667-3p hsa-miR-3667-5p hsa-miR-3682-5p hsa-miR-3689a-3p hsa-miR-3689b-3p hsa-miR-3689c hsa-miR-3691-3p hsa-miR-3714 hsa-miR-371a-5p hsa-miR-371b-5p hsa-miR-372-5p hsa-miR-373-5p hsa-miR-378a-5p hsa-miR-383-3p hsa-miR-3913-5p hsa-miR-3915 hsa-miR-3919 hsa-miR-3927-5p hsa-miR-3928-3p hsa-miR-3929
hsa-miR-3943 hsa-miR-3978 hsa-miR-409-3p hsa-miR-4284 hsa-miR-4287 hsa-miR-4293 hsa-miR-4302 hsa-miR-4316 hsa-miR-4325 hsa-miR-4418 hsa-miR-4433a-3p hsa-miR-4435 hsa-miR-4443 hsa-miR-4454 hsa-miR-4466 hsa-miR-4469 hsa-miR-4478 hsa-miR-4493 hsa-miR-450a-1-3p hsa-miR-4510 hsa-miR-4514 hsa-miR-4519 hsa-miR-452-5p hsa-miR-4520-2-3p hsa-miR-4520-3p
hsa-miR-4529-3p hsa-miR-4640-3p hsa-miR-4649-3p hsa-miR-4652-3p hsa-miR-4658 hsa-miR-4659a-3p hsa-miR-4659b-3p hsa-miR-4667-3p hsa-miR-4668-3p hsa-miR-4685-3p hsa-miR-4691-5p hsa-miR-4692 hsa-miR-4701-5p hsa-miR-4713-5p hsa-miR-4716-3p hsa-miR-4716-5p hsa-miR-4722-3p hsa-miR-4723-3p hsa-miR-4723-5p hsa-miR-4728-5p hsa-miR-4739 hsa-miR-4746-3p hsa-miR-4747-5p hsa-miR-4753-3p hsa-miR-4753-5p
hsa-miR-4755-3p hsa-miR-4755-5p hsa-miR-4756-5p hsa-miR-4768-3p hsa-miR-4768-5p hsa-miR-4778-3p hsa-miR-4778-5p hsa-miR-4781-3p hsa-miR-4795-5p hsa-miR-4796-3p hsa-miR-483-3p hsa-miR-483-5p hsa-miR-484 hsa-miR-485-5p hsa-miR-5006-3p hsa-miR-5088-3p hsa-miR-509-3-5p hsa-miR-509-5p hsa-miR-510-5p hsa-miR-512-5p hsa-miR-516a-3p hsa-miR-516b-3p hsa-miR-5186 hsa-miR-5196-5p hsa-miR-519a-3p
hsa-miR-519b-3p hsa-miR-519c-3p hsa-miR-519d-3p hsa-miR-526b-3p hsa-miR-548ac hsa-miR-548ah-5p hsa-miR-548as-3p hsa-miR-548az-5p hsa-miR-548bb-3p hsa-miR-548d-3p hsa-miR-548h-3p hsa-miR-548s hsa-miR-548t-5p hsa-miR-548z hsa-miR-5571-5p hsa-miR-5590-3p hsa-miR-5591-3p hsa-miR-5698 hsa-miR-573 hsa-miR-574-5p hsa-miR-588 hsa-miR-607 hsa-miR-6124 hsa-miR-6127 hsa-miR-6129
hsa-miR-6130 hsa-miR-6131 hsa-miR-6133 hsa-miR-615-3p hsa-miR-616-5p hsa-miR-623 hsa-miR-627-3p hsa-miR-629-3p hsa-miR-642a-5p hsa-miR-649 hsa-miR-6499-3p hsa-miR-650 hsa-miR-6501-3p hsa-miR-6511a-3p hsa-miR-6511a-5p hsa-miR-6511b-3p hsa-miR-6513-5p hsa-miR-6514-3p hsa-miR-6515-3p hsa-miR-660-5p hsa-miR-665 hsa-miR-6721-5p hsa-miR-6727-3p hsa-miR-6731-5p hsa-miR-6734-3p
hsa-miR-6745 hsa-miR-6747-3p hsa-miR-6749-3p hsa-miR-675-5p hsa-miR-6767-3p hsa-miR-6769b-3p hsa-miR-6779-5p hsa-miR-6780a-3p hsa-miR-6780a-5p hsa-miR-6781-3p hsa-miR-6784-3p hsa-miR-6785-5p hsa-miR-6788-5p hsa-miR-6790-3p hsa-miR-6790-5p hsa-miR-6792-3p hsa-miR-6794-5p hsa-miR-6798-3p hsa-miR-6799-5p hsa-miR-6802-3p hsa-miR-6804-3p hsa-miR-6808-5p hsa-miR-6809-3p hsa-miR-6811-3p hsa-miR-6821-3p
hsa-miR-6832-3p hsa-miR-6833-3p hsa-miR-6834-5p hsa-miR-6843-3p hsa-miR-6846-3p hsa-miR-6847-3p hsa-miR-6847-5p hsa-miR-6848-3p hsa-miR-6862-3p hsa-miR-6864-5p hsa-miR-6867-3p hsa-miR-6868-3p hsa-miR-6870-5p hsa-miR-6875-3p hsa-miR-6875-5p hsa-miR-6880-5p hsa-miR-6883-5p hsa-miR-6884-5p hsa-miR-6892-3p hsa-miR-6893-5p hsa-miR-708-5p hsa-miR-7106-3p hsa-miR-7106-5p hsa-miR-7111-5p hsa-miR-7113-3p
hsa-miR-7153-3p hsa-miR-7154-3p hsa-miR-7156-3p hsa-miR-7160-5p hsa-miR-7162-5p hsa-miR-7515 hsa-miR-764 hsa-miR-767-5p hsa-miR-7703 hsa-miR-7847-3p hsa-miR-7850-5p hsa-miR-7977 hsa-miR-8085 hsa-miR-8485 hsa-miR-877-3p hsa-miR-887-5p hsa-miR-9-5p hsa-miR-92a-3p hsa-miR-92b-3p hsa-miR-93-5p hsa-miR-940 hsa-miR-95-5p hsa-miR-9500 hsa-miR-98-5p
